# positive regulation of monocyte aggregation

Organism: Rattus norvegicus
Source: Gene Ontology annotations
Aspect: biological process
Evidence codes: IEA electronic annotation; ISO sequence orthology; ISS sequence or structural similarity

Any process that activates or increases the frequency, rate or extent of monocyte aggregation.

Genes annotated directly (3):
- Nr4a3 (nuclear receptor subfamily 4, group A, member 3): involved in, ISS; ISO
- Cd44 (CD44 molecule): involved in, ISO
- Has2 (hyaluronan synthase 2): involved in, IEA; ISO

Identifier: GO:1900625
Synonyms: activation of mononuclear phagocyte aggregation; positive regulation of mononuclear phagocyte aggregation; up regulation of monocyte aggregation; up regulation of mononuclear phagocyte aggregation; up-regulation of monocyte aggregation; up-regulation of mononuclear phagocyte aggregation
Parent terms: is a regulation of monocyte aggregation; is a positive regulation of leukocyte cell-cell adhesion
Regulates: positively regulates monocyte aggregation
